Transcription factor: Cdk8 (cyclin dependent kinase 8)
Organism: Mus musculus
Source: TFLink, small- and large-scale evidence (part 1 of 2)

Targets (6955):
1500011B03Rik, 1700056E22Rik, 1700064H15Rik, 1700102P08Rik, 1810010H24Rik, 1810062G17Rik, 2010109A12Rik, 2210418O10Rik, 2310022A10Rik, 2310057M21Rik, 2310061I04Rik, 2410002F23Rik, 2510039O18Rik, 2610008E11Rik, 2610021A01Rik, 2810021J22Rik, 2810408A11Rik, 3110001I22Rik, 3110070M22Rik, 3300002I08Rik, 4833439L19Rik, 4921504E06Rik, 4930447C04Rik, 4930503L19Rik, 4930519G04Rik,
4930519P11Rik, 4930524J08Rik, 4930558K02Rik, 4931422A03Rik, 4933408J17Rik, 4933415A04Rik, 4933430I17Rik, 5730507C01Rik, 6430550D23Rik, 6820408C15Rik, 9130008F23Rik, 9130213A22Rik, 9430015G10Rik, 9530068E07Rik, A330017A19Rik, A430033K04Rik, A4galt, A730049H05Rik, A830005F24Rik, A930004D18Rik, AA474408, Aaas, Aacs, Aagab, Aak1,
Aamp, Aar2, Aars2, Aasdhppt, Aatf, Abat, Abca14, Abca17, Abca2, Abca3, Abca5, Abca8b, Abcb10, Abcb7, Abcc4, Abcd1, Abcd4, Abce1, Abcf2, Abcg1, Abcg2, Abhd11, Abhd12, Abhd13, Abhd16a,
Abhd17a, Abhd18, Abhd4, Abhd5, Abhd6, Abi1, Abl1, Abl2, Ablim1, Ablim2, Abr, Abracl, Abraxas2, Abt1, Abtb1, Abtb3, Acaa1a, Acaa2, Acaca, Acacb, Acad11, Acad12, Acad8, Acad9, Acadl,
Acadm, Acads, Acadsb, Acap2, Acat2, Acbd3, Acbd4, Acd, Acer2, Acer3, Ache, Acin1, Ackr2, Ackr3, Ackr4, Acly, Aco1, Aco2, Acot1, Acot13, Acot7, Acot8, Acox1, Acox3, Acp2,
Acp3, Acp6, Acrbp, Acsf2, Acsf3, Acsl1, Acsl3, Actb, Actl6b, Actn1, Actn2, Actn4, Actr10, Actr1a, Actr1b, Actr3, Actr5, Actr6, Acvr1b, Acvr2a, Acvr2b, Acvrl1, Acyp1, Adam10, Adam17,
Adamts10, Adamts14, Adamtsl1, Adamtsl5, Adar, Adat1, Adck2, Adck5, Add3, Adgrv1, Adh5, Adipor1, Adipor2, Adnp2, Adpgk, Adprh, Adprhl1, Adprm, Adprs, Adra2b, Adrm1, Adss2, Aebp2, Aen, Afap1,
Afdn, Aff1, Aff4, Afg1l, Afg2a, Afg3l2, Afmid, Afp, Aftph, Aga, Agap1, Agap3, Agbl3, Agbl5, Agfg1, Agfg2, Aggf1, Agk, Agl, Ago1, Ago2, Ago4, Agpat1, Agpat5, Agps,
Agtpbp1, Agtrap, Ahctf1, Ahcyl1, Ahcyl2, Ahdc1, Ahi1, Ahrr, Ahsa1, AI987944, Aifm2, Aim2, Aimp1, Aip, Aire, Ajuba, Ak6, Ak9, Akain1, Akap1, Akap10, Akap11, Akap12, Akap13, Akap5,
Akap7, Akap8, Akirin2, Akt1s1, Akt3, Aktip, Alad, Aldh3a2, Aldh4a1, Aldh6a1, Aldh7a1, Aldh9a1, Aldoa, Aldoc, Alg1, Alg12, Alg13, Alg5, Alg8, Alkbh2, Alkbh3, Alkbh5, Alkbh8, Alms1, Aloxe3,
Alpk3, Alpl, Als2, Alyref2, Amacr, Amd1, Amdhd2, Amer3, Amfr, Amotl2, Ampd2, Ampd3, Amt, Amz1, Amz2, Anapc1, Anapc10, Anapc2, Anapc4, Anapc5, Anapc7, Ang, Angel1, Angel2, Angpt2,
Angptl2, Ank2, Ank3, Ankhd1, Ankle1, Ankrd10, Ankrd12, Ankrd13d, Ankrd2, Ankrd24, Ankrd27, Ankrd28, Ankrd29, Ankrd35, Ankrd37, Ankrd40, Ankrd42, Ankrd45, Ankrd46, Ankrd49, Ankrd50, Ankrd52, Ankrd6, Anks1, Anks3,
Anln, Ano1, Ano10, Ano4, Ano6, Anp32a, Anp32e, Anpep, Antxr1, Anxa11, Anxa4, Anxa5, Anxa7, Aox1, Aox3, Ap1ar, Ap1b1, Ap1g1, Ap1g2, Ap1m1, Ap1s1, Ap2b1, Ap2m1, Ap2s1, Ap3b1,
Ap3s2, Ap4b1, Ap4e1, Ap5b1, Ap5m1, Apaf1, Apbb1, Apbb2, Apbb3, Apc, Apcdd1, Apeh, Apela, Apex1, Aph1b, Api5, Aplf, Aplp1, Aplp2, Apmap, Apoe, Apoo, App, Appbp2, Appl2,
Aprt, Aptx, Aqp3, Aqr, Arap1, Arf1, Arf3, Arf4, Arf6, Arfgap1, Arfgap2, Arfgap3, Arfgef1, Arfip2, Arfrp1, Arhgap11a, Arhgap12, Arhgap17, Arhgap18, Arhgap21, Arhgap22, Arhgap23, Arhgap26, Arhgap27, Arhgap28,
Arhgap29, Arhgap32, Arhgap33, Arhgap35, Arhgap39, Arhgap42, Arhgdia, Arhgef1, Arhgef10l, Arhgef12, Arhgef15, Arhgef16, Arhgef17, Arhgef18, Arhgef19, Arhgef2, Arhgef26, Arhgef39, Arhgef4, Arhgef7, Arid1a, Arid2, Arid3a, Arid3b, Arih1,
Arih2, Arl1, Arl10, Arl14ep, Arl16, Arl2, Arl2bp, Arl4a, Arl4c, Arl4d, Arl5a, Arl5b, Arl6, Arl6ip5, Arl6ip6, Arl8a, Arl8b, Armc7, Armc9, Armcx1, Armcx4, Armh3, Armh4, Arpc1a, Arpc2,
Arpc3, Arpc4, Arpp19, Arrb2, Arrdc3, Arrdc4, Arsa, Arsg, Artn, Arv1, Arvcf, As3mt, Asah1, Asap1, Asap2, Asb15, Asb3, Asb7, Ascc3, Asf1a, Asf1b, Ash1l, Ash2l, Asic3, Asnsd1,
Asph, Asphd2, Aspscr1, Ass1, Asxl1, Asxl2, Atad2, Atad2b, Atad5, Ate1, Atf1, Atf2, Atf5, Atf6b, Atf7, Atf7ip2, Atg101, Atg13, Atg14, Atg16l1, Atg16l2, Atg2b, Atg3, Atg4d, Atg5,
Atg7, Atic, Atl1, Atl2, Atmin, Atn1, Atosa, Atosb, Atox1, Atp10a, Atp10d, Atp11c, Atp13a1, Atp13a2, Atp13a3, Atp1a1, Atp1b1, Atp1b2, Atp1b3, Atp23, Atp2a2, Atp5f1a, Atp5f1b, Atp5f1c, Atp5f1d,
Atp5mc1, Atp5mc2, Atp5mc3, Atp5me, Atp5mg, Atp5mj, Atp5mk, Atp5pb, Atp5pf, Atp5po, Atp6ap1, Atp6ap2, Atp6v0a1, Atp6v0a2, Atp6v0a4, Atp6v0b, Atp6v0c, Atp6v0d1, Atp6v1a, Atp6v1b2, Atp6v1d, Atp6v1e1, Atp6v1g1, Atp6v1g2, Atp6v1h,
Atp7a, Atp8b3, Atp8b5, Atp9b, Atpaf1, Atpaf2, Atpsckmt, Atrip, Atrn, Atxn10, Atxn1l, Atxn2l, Atxn3, Atxn7l1, Atxn7l2, Atxn7l3, AU018091, Auh, Aunip, Aup1, Aurka, Auts2, Avl9, Avpi1, Axin2,
Azi2, Azin1, Azin2, B230217C12Rik, B230307C23Rik, B3galnt2, B3galt1, B3galt4, B3gat3, B3gnt5, B3gnt7, B3gnt8, B4galnt1, B4galnt3, B4galt1, B4galt2, B4galt3, B4galt5, B4gat1, B930094E09Rik, B9d1, B9d2, Babam1, Babam2, Bacc1,
Bace1, Bace2, Bach1, Bag4, Bag5, Bag6, Bahcc1, Baiap2l1, Bak1, Bambi, Banp, Bap1, Bard1, Barhl1, Bax, Baz2b, BB014433, Bbc3, Bbs1, Bbs10, Bbs4, Bbs5, Bbs9, BC049762, Bcam,
Bcap31, Bcar1, Bcar3, Bcas1, Bcat1, Bcdin3d, Bckdhb, Bcl10, Bcl2l1, Bcl2l13, Bcl2l2, Bcl3, Bcl7b, Bcl7c, Bcr, Bcs1l, Bdh2, Bdkrb2, Becn1, Bend7, Best1, Bet1, Bfar, Bhlhb9, Bhlhe40,
Bicd2, Bicdl1, Bicdl2, Bid, Birc2, Birc5, Birc6, Birc7, Bivm, Blcap, Blmh, Bloc1s2, Bloc1s4, Bloc1s5, Bloc1s6, Bltp3a, Blvra, Bmf, Bmp2, Bmp8a, Bmpr1a, Bmpr1b, Bmpr2, Bms1, Bmyc,
Bnip1, Bnip2, Boc, Bod1, Bod1l, Bola1, Boll, Bop1, Borcs8, Bpifb5, Bpnt1, Bpnt2, Braf, Brca1, Brca2, Brd10, Brd2, Brd3, Brd7, Brd8, Brd9, Brf1, Brf2, Brip1, Brix1,
Brk1, Brme1, Brms1, Brms1l, Brpf3, Brsk1, Brwd1, Bscl2, Bsdc1, Bsg, Btaf1, Btbd1, Btbd10, Btbd8, Btf3, Btf3l4, Btg1, Btg2, Btrc, Bub1b, Bub3, Bud13, Bud23, Bud31, Bzw1,
C130032M10Rik, C1d, C1galt1, C1qbp, C1ql1, C1ql4, C1qtnf1, C1qtnf4, C1rl, C2, C2cd2, C2cd2l, C2cd3, C2cd5, C8g, Ca2, Ca3, Ca7, Caap1, Cab39, Cab39l, Cabin1, Cables2, Cabp1, Cabyr,
Cacfd1, Cachd1, Cacna1a, Cacna2d2, Cacnb3, Cacng2, Cacng3, Cacng6, Cactin, Cacul1, Cacybp, Cad, Cadm1, Cadm4, Cadps2, Cage1, Calb1, Calb2, Calcoco1, Calcoco2, Cald1, Calhm5, Calm1, Calm2, Calm3,
Calr, Calr3, Camk1d, Camk2n1, Camkk1, Caml, Camsap2, Camta1, Camta2, Cant1, Capn1, Capn10, Capn15, Capn5, Capn7, Capns1, Capza1, Capza2, Capzb, Carhsp1, Carm1, Carmil1, Carnmt1, Cars1, Cartpt,
Casc3, Cask, Casp2, Casp3, Casp8ap2, Cass4, Castor1, Castor2, Casz1, Cat, Catsper2, Catspere2, Catsperg1, Cbarp, Cbfa2t3, Cbl, Cblc, Cbll1, Cbr3, Cbr4, Cbx1, Cbx4, Cbx5, Cbx6, Cbx7,
Cbx8, Cc2d1a, Cc2d1b, Cc2d2a, Ccar1, Ccar2, Ccdc102a, Ccdc107, Ccdc112, Ccdc117, Ccdc12, Ccdc124, Ccdc126, Ccdc127, Ccdc13, Ccdc134, Ccdc136, Ccdc137, Ccdc138, Ccdc14, Ccdc148, Ccdc149, Ccdc150, Ccdc157, Ccdc159,
Ccdc160, Ccdc162, Ccdc163, Ccdc167, Ccdc17, Ccdc174, Ccdc18, Ccdc181, Ccdc191, Ccdc25, Ccdc32, Ccdc34, Ccdc40, Ccdc59, Ccdc61, Ccdc63, Ccdc68, Ccdc71, Ccdc73, Ccdc74a, Ccdc82, Ccdc83, Ccdc85a, Ccdc85c, Ccdc86,
Ccdc87, Ccdc88a, Ccdc88c, Ccdc9, Ccdc92, Ccdc92b, Ccdc97, Ccin, Ccm2, Ccn1, Ccn2, Ccna2, Ccnb1, Ccnb1ip1, Ccnc, Ccnd1, Ccndbp1, Ccne2, Ccnf, Ccng2, Ccnh, Ccni, Ccnk, Ccnl1, Ccnl2,
Ccno, Ccnq, Ccnt1, Ccnt2, Ccny, Ccnyl1, Ccpg1, Ccs, Ccsap, Ccser2, Cct3, Cct4, Cct5, Cct7, Cct8, Ccz1, Cd109, Cd151, Cd164l2, Cd2, Cd22, Cd276, Cd2ap, Cd2bp2, Cd46,
Cd55, Cd59a, Cd59b, Cd63, Cd68, Cd80, Cd81, Cd82, Cd9, Cdadc1, Cdan1, Cdc14b, Cdc25c, Cdc26, Cdc34, Cdc37, Cdc37l1, Cdc42, Cdc42bpb, Cdc42ep4, Cdc42se2, Cdc45, Cdc50a, Cdc73, Cdca2,
Cdca3, Cdca4, Cdca7, Cdca7l, Cdh1, Cdh10, Cdh22, Cdh24, Cdh6, Cdip1, Cdipt, Cdiptos, Cdk10, Cdk12, Cdk13, Cdk14, Cdk15, Cdk16, Cdk18, Cdk19, Cdk20, Cdk2ap1, Cdk2ap2, Cdk4, Cdk5,
Cdk5rap1, Cdk5rap2, Cdk7, Cdk8, Cdkal1, Cdkl3, Cdkn1a, Cdkn1b, Cdkn2a, Cdkn2aip, Cdkn2b, Cdkn2d, Cdnf, Cdpf1, Cdr2l, Cds2, Cdt1, Cdyl2, Cebpa, Cebpz, Cebpzos, Cecr2, Celf1, Celf5, Celf6,
Celsr1, Celsr2, Celsr3, Cemip, Cemip2, Cenpa, Cenpb, Cenpc1, Cenpe, Cenpf, Cenpi, Cenpk, Cenpl, Cenpp, Cenps, Cenpt, Cenpu, Cenpv, Cenpw, Cep104, Cep112, Cep120, Cep126, Cep128, Cep131,
Cep135, Cep164, Cep170, Cep170b, Cep19, Cep192, Cep20, Cep250, Cep290, Cep295, Cep350, Cep41, Cep55, Cep57l1, Cep68, Cep70, Cep76, Cep78, Cep83, Cep85, Cep85l, Cep97, Cept1, Cercam, Cerkl,
Cers1, Cert1, Cfap157, Cfap161, Cfap184, Cfap20, Cfap20dc, Cfap210, Cfap263, Cfap298, Cfap300, Cfap44, Cfap45, Cfap52, Cfap53, Cfap54, Cfap57, Cfap61, Cfap65, Cfap74, Cfap77, Cfap91, Cfdp1, Cfl1, Cfl2,
Cggbp1, Cgn, Chac2, Chad, Chadl, Champ1, Chchd1, Chchd2, Chchd2l2, Chchd4, Chchd5, Chchd6, Chd1, Chd2, Chd6, Chd9, Chek1, Chic2, Chid1, Chka, Chmp2a, Chmp4b, Chmp4c, Chmp6, Chn1,
Chordc1, Chp1, Chpf, Chpf2, Chpt1, Chrdl2, Chrna7, Chrnb2, Chst10, Chst12, Chst14, Chst15, Chst3, Chst5, Chtf8, Chuk, Churc1, Ciao1, Ciao2a, Ciao2b, Ciao3, Ciapin1, Ciart, Cib1, Cibar1,
Cibar2, Cic, Cilk1, Cinp, Cip2a, Cipc, Cirsr, Cisd1, Cisd2, Cisd3, Cit, Cited2, Ciz1, Ckap2l, Ckap4, Ckap5, Cklf, Cks2, Clasp1, Clasrp, Clcc1, Clcf1, Clcn2, Clcn3, Clcn5,
Clcn6, Clcn7, Cldn23, Cldn4, Cldnd1, Clec12a, Clec4g, Clhc1, Clic1, Clic4, Clip2, Clk1, Clk2, Clk4, Cln3, Cln6, Cln8, Clns1a, Clock, Clp1, Clpb, Clptm1, Clpx, Clstn1, Cltc,
Clu, Cluh, Clybl, Cmas, Cmc1, Cmip, Cmss1, Cmtm3, Cmtm4, Cmtm8, Cmtr1, Cmtr2, CN725425, Cnbd2, Cnbp, Cndp2, Cnep1r1, Cnih1, Cnih2, Cnih4, Cnksr1, Cnnm3, Cnnm4, Cnot1, Cnot10,
Cnot12, Cnot2, Cnot7, Cnppd1, Cnpy1, Cnpy2, Cnpy3, Cnpy4, Cnst, Cntd1, Cntn2, Cntnap2, Cntnap3, Cntnap5b, Cntnap5c, Cntrob, Coa3, Coa4, Coa6, Coa7, Coa8, Coasy, Cog2, Cog5, Cog7,
Cog8, Coil, Col13a1, Col1a1, Col22a1, Col23a1, Col6a2, Col8a2, Commd1, Commd10, Commd1b, Commd2, Commd4, Commd7, Commd9, Comtd1, Copa, Copb1, Coprs, Cops2, Cops4, Cops6, Cops7a, Cops7b, Cops8,
Copz1, Coq10a, Coq2, Coq3, Coq4, Coq7, Coq8b, Coq9, Coro1a, Coro1c, Coro2a, Coro7, Cox11, Cox14, Cox17, Cox18, Cox20, Cox4i1, Cox5a, Cox5b, Cox5b-ps, Cox6b1, Cox6b2, Cox7a2, Cox7a2l,
Cox7c, Cox8a, Cox8c, Coxfa4l3, Cpap, Cpd, Cpe, Cpeb1, Cpeb3, Cplane2, Cpm, Cpne1, Cpne4, Cpne7, Cpne9, Cpsf1, Cpsf3, Cpsf4, Cpsf4l, Cpsf6, Cpt1b, Cpt1c, Cpt2, Cptp, Cpz,
Cracr2a, Cramp1, Crb3, Crbn, Creb3l2, Crebl2, Crebzf, Creld1, Creld2, Crem, Crip2, Cript, Cripto, Crk, Crkl, Crlf3, Crls1, Crmp1, Crnkl1, Crocc, Crot, Crtac1, Crtc1, Crtc2, Crxos,
Crybg1, Crybg2, Cryz, Cryzl1, Cryzl2, Csde1, Cse1l, Csgalnact2, Csk, Csnk1a1, Csnk1d, Csnk2a2, Csnk2b, Cspp1, Csrnp2, Csrp1, Csrp2, Cst3, Cstdc2, Cstf1, Cstf2t, Ctbp2, Ctbs, Ctc1, Ctdnep1,
Ctdp1, Ctdsp2, Ctf1, Cthrc1, Ctnna1, Ctnna2, Ctnna3, Ctnnal1, Ctnnb1, Ctnnbip1, Ctnnbl1, Ctr9, Ctsa, Ctsc, Ctsd, Ctsl, Ctsw, Cttnbp2nl, Ctu1, Ctu2, Ctxn1, Cuedc1, Cuedc2, Cul4a, Cul4b,
Cul5, Cul9, Cuta, Cux1, Cwc15, Cwc22, Cwc25, Cxcl3, Cxxc1, Cxxc4, Cxxc5, Cyb561d1, Cyb561d2, Cyb5d1, Cyb5d2, Cyb5r1, Cyb5r4, Cyba, Cycs, Cyct, Cyfip1, Cyfip2, Cyhr1, Cyp1b1, Cyp2r1,
Cyp2s1, Cyp2t4, Cyp2u1, Cyp39a1, Cyp46a1, Cyp4v3, Cyren, Cyrib, Cys1, Cystm1, Cyth1, Cyth3, D16Ertd472e, D2hgdh, D3Ertd751e, D5Ertd579e, D630036H23Rik, D8Ertd738e, D930020B18Rik, D930048N14Rik, Daam1, Dab1, Dab2ip, Dact1, Dact2,
Dact3, Dad1, Dag1, Dagla, Daglb, Dalrd3, Dand5, Dap3, Dapk1, Dapk2, Dapk3, Dapp1, Dars2, Daxx, Dazap1, Dbil5, Dbn1, Dbnl, Dbr1, Dbt, Dcaf10, Dcaf11, Dcaf12, Dcaf13, Dcaf15,
Dcaf17, Dcaf8, Dcakd, Dcbld1, Dcbld2, Dcdc2a, Dck, Dclk1, Dclk2, Dclre1b, Dclre1c, Dcp1a, Dcp1b, Dcph1, Dcps, Dcst1, Dctd, Dctn1, Dctn4, Dctn5, Dctn6, Dctpp1, Dcun1d3, Dcun1d5, Ddah2,
Ddb1, Ddb2, Ddhd1, Ddhd2, Ddi2, Ddias, Ddit3, Ddit4, Ddit4l, Ddost, Ddr1, Ddrgk1, Ddt, Ddx10, Ddx11, Ddx18, Ddx19b, Ddx20, Ddx21, Ddx23, Ddx24, Ddx27, Ddx31, Ddx46, Ddx51,
Ddx52, Ddx55, Ddx56, Decr1, Decr2, Dedd, Def6, Defb1, Degs1, Dek, Dele1, Dennd10, Dennd11, Dennd1a, Dennd2a, Dennd2b, Dennd2c, Dennd3, Dennd4a, Dennd4b, Dennd5a, Dennd5b, Denr, Depdc5, Deptor,
Derl2, Derpc, Desi1, Desi2, Det1, Dexi, Dffa, Dffb, Dgat1, Dgat2, Dgcr6, Dgcr8, Dgkq, Dgkz, Dguok, Dhcr7, Dhdds, Dhrs1, Dhrs11, Dhrs13, Dhrs4, Dhrs7, Dhrs7b, Dhtkd1, Dhx16,
Dhx29, Dhx30, Dhx32, Dhx33, Dhx34, Dhx35, Dhx36, Dhx37, Dhx38, Dhx40, Dhx8, Dhx9, Diablo, Diaph1, Dimt1, Dip2b, Dipk2a, Diras2, Dis3, Dis3l2, Disp1, Disp2, Disp3, Dixdc1, Dkc1,
Dkk4, Dkkl1, Dlc1, Dleu7, Dlg3, Dlg5, Dlgap4, Dlgap5, Dlk2, Dll4, Dlst, Dmac2l, Dmap1, Dmtf1, Dmwd, Dmxl1, Dmxl2, Dna2, Dnaaf10, Dnaaf11, Dnaaf19, Dnah1, Dnah14, Dnah17, Dnah7a,
Dnai1, Dnai4, Dnai7, Dnaja2, Dnajb1, Dnajb11, Dnajb12, Dnajb14, Dnajb2, Dnajb4, Dnajb5, Dnajb9, Dnajc1, Dnajc11, Dnajc12, Dnajc14, Dnajc17, Dnajc18, Dnajc2, Dnajc24, Dnajc25, Dnajc27, Dnajc28, Dnajc3, Dnajc30,
Dnajc5, Dnajc5b, Dnajc6, Dnajc8, Dnajc9, Dnal1, Dnal4, Dnali1, Dner, Dnhd1, Dnlz, Dnm1, Dnm1l, Dnmt1, Dnmt3a, Dnmt3l, Dnpep, Dnttip1, Dnttip2, Dock5, Dock6, Dock7, Dock9, Dohh, Dok1,
Dok2, Dok7, Dolk, Dolpp1, Donson, Dop1a, Dop1b, Dot1l, Dpep3, Dpf2, Dph6, Dpm1, Dpm2, Dpp3, Dpp7, Dpp8, Dppa3, Dppa5a, Dpy19l1, Dpy30, Dpysl3, Dpysl5, Dram1, Drap1, Draxin,
Drc2, Drd1, Drg1, Drg2, Dsel, Dsg2, Dsn1, Dsp, Dst, Dstn, Dstyk, Dtd1, Dtd2, Dtl, Dtnbp1, Dtwd1, Dtwd2, Dtx1, Dtx2, Dtx3l, Dtx4, Dus1l, Dus2, Dus4l, Dusp10,
Dusp12, Dusp13, Dusp19, Dusp23, Dusp4, Dusp5, Dusp6, Dusp9, Dux, Dvl3, Dym, Dync1i2, Dync1li2, Dync2h1, Dynll1, Dynll2, Dynlrb1, Dynlt1, Dynlt2b, Dyrk1a, Dyrk1b, Dysf, Dzank1, Dzip1l, Dzip3,
E230025N22Rik, E2f2, E2f4, E2f5, E2f6, E2f7, E2f8, E4f1, Eaf1, Eapp, Ebf1, Ebi3, Ebna1bp2, Ecd, Ece1, Ech1, Echdc1, Echs1, Eci1, Eci2, Ect2, Ect2l, Eda2r, Edar, Edc4,
Eddm13, Edem2, Edf1, Edrf1, Eed, Eef1a1, Eef1akmt1, Eef1akmt2, Eef1b2, Eef1d, Eef1e1, Eef1g, Eeig1, Efcab11, Efcab12, Efcab14, Efcab3, Efcab7, Efcc1, Efl1, Efna2, Efna3, Efnb3, Efs, Eftud2,
Egfl7, Egln1, Egln2, Egln3, Egr2, Ehd1, Ehd4, Ehmt1, Ei24, Eid2b, Eif1, Eif1a, Eif1b, Eif2a, Eif2ak1, Eif2b1, Eif2b2, Eif2b3, Eif2b4, Eif2b5, Eif2s1, Eif2s2, Eif2s3x, Eif3a, Eif3d,
Eif3e, Eif3f, Eif3g, Eif3h, Eif3i, Eif3j1, Eif3k, Eif3l, Eif3m, Eif4a1, Eif4a2, Eif4a3, Eif4e1b, Eif4e2, Eif4ebp1, Eif4g1, Eif4g2, Eif5, Eif5a, Eif5a2, Eif5b, Eif6, Elapor2, Elavl3, Elf2,
Elf3, Elk4, Ell, Ell2, Elmo2, Elmo3, Elmod3, Eloa, Eloc, Elovl2, Elovl5, Elovl6, Elovl7, Elp3, Elp5, Elp6, Emc1, Emc10, Emc3, Emc4, Emc6, Emc7, Emc8, Emc9, Emd,
Eme1, Emg1, Emid1, Eml4, Eml5, Emsy, Enah, Enc1, Endog, Endov, Eng, Enkd1, Eno2, Enpp5, Entpd1, Entpd6, Entpd7, Entr1, Entrep2, Entrep3, Eny2, Eogt, Ep300, Ep400, Epb41,
Epb41l1, Epb41l2, Epb41l3, Epb41l4b, Epb41l5, Epc1, Epg5, Epha1, Epha2, Ephb1, Ephb2, Ephb3, Ephb4, Ephb6, Epn1, Eprs1, Eps15, Eps15l1, Eps8l2, Eral1, Erap1, Eras, Erbb2, Erc1, Erc2,
Ercc2, Ercc3, Ercc4, Ercc6, Ercc6l, Ercc8, Ergic2, Ergic3, Erh, Eri2, Erich1, Erlec1, Erlin2, Ermp1, Ern1, Ero1b, Erp44, Errfi1, Esam, Esco1, Esd, Esf1, Esr2, Esrp1, Esrra,
Esrrb, Ess2, Esyt1, Esyt2, Etf1, Etfbkmt, Etfdh, Etfrf1, Etl4, Etnk1, Etnk2, Ets1, Etv1, Etv4, Etv5, Eva1b, Evi5, Evi5l, Exd1, Exd2, Exo5, Exoc2, Exoc3, Exoc5, Exoc6,
Exoc6b, Exoc7, Exoc8, Exog, Exosc4, Exosc8, Exosc9, Ext1, Eya1, Eya3, Ezh1, Ezh2, F2r, F2rl1, F3, Fa2h, Faap100, Faap20, Fabp3, Fadd, Fads1, Fads2, Faf1, Faf2, Fam107b,
Fam110c, Fam111a, Fam114a2, Fam117a, Fam117b, Fam133b, Fam135a, Fam13b, Fam149b, Fam151a, Fam162a, Fam163b, Fam167a, Fam168a, Fam168b, Fam169a, Fam171a1, Fam171a2, Fam171b, Fam187b, Fam193a, Fam20b, Fam20c, Fam219a, Fam219b,
Fam220a, Fam221a, Fam221b, Fam222a, Fam222b, Fam227b, Fam228b, Fam229b, Fam234a, Fam241a, Fam241b, Fam32a, Fam3a, Fam3c, Fam43a, Fam53c, Fam78b, Fam81a, Fam8a1, Fam90a1b, Fam98a, Fam98b, Fan1, Fanca, Fancd2,
Fancd2os, Fance, Fancg, Fanci, Fank1, Far1, Farsa, Farsb, Fastk, Fastkd1, Fastkd2, Fastkd5, Fau, Fbf1, Fbl, Fblim1, Fbp2, Fbrsl1, Fbxl18, Fbxl19, Fbxl2, Fbxl3, Fbxl4, Fbxl5, Fbxl9,
Fbxo10, Fbxo11, Fbxo15, Fbxo21, Fbxo22, Fbxo24, Fbxo27, Fbxo3, Fbxo31, Fbxo33, Fbxo34, Fbxo36, Fbxo38, Fbxo43, Fbxo46, Fbxo47, Fbxo48, Fbxo5, Fbxo6, Fbxw11, Fbxw2, Fbxw5, Fbxw9, Fcho1, Fcho2,
Fchsd1, Fcsk, Fdft1, Fdx2, Fdxr, Fech, Fem1a, Fem1c, Fen1, Fermt2, Fez1, Fgd4, Fgd5, Fgf15, Fgf3, Fgf4, Fgf9, Fgfr1, Fgfr1op2, Fgfr2, Fgfr3, Fggy, Fhdc1, Fhip2a, Fhl3,
Fhod1, Fhod3, Fig4, Filip1, Fimp1, Fip1l1, Fis1, Fitm2, Fiz1, Fkbp15, Fkbp1b, Fkbp2, Fkbp5, Fkbp6, Fkbp8, Fkbp9, Fli1, Flii, Flna, Flnb, Flot1, Flot2, Flrt2, Flrt3, Flt3l,
Flvcr1, Flvcr2, Flywch1, Fmc1, Fmn2, Fmnl3, Fmr1, Fnbp1, Fndc11, Fndc3a, Fndc3b, Fnip1, Fnip2, Fnta, Fntb, Focad, Fosb, Fosl1, Foxa3, Foxb1, Foxf1, Foxh1, Foxj3, Foxm1, Foxn2,
Foxn3, Foxo4, Foxo6, Foxp1, Foxp2, Foxp4, Foxr1, Foxred2, Fpgt, Fra10ac1, Frat2, Frg1, Frg2f1, Frmd4b, Frmd5, Frmd6, Frmpd1, Frs3, Fry, Fsbp, Fscn1, Fsip1, Fstl3, Fstl5, Fto,
Fubp1, Fuca1, Fuca2, Fundc1, Fuom, Fut10, Fxr1, Fxyd3, Fyco1, Fyn, Fyttd1, Fzd10, Fzd2, Fzd5, Fzd6, G2e3, G3bp2, Gaa, Gab1, Gabarap, Gabpb2, Gadd45a, Gadd45b, Gadd45g, Gadd45gip1,
Gak, Gal3st3, Gale, Galk1, Galk2, Galns, Galnt1, Galnt10, Galnt11, Galnt2, Galnt9, Galr3, Galt, Ganc, Gapdh, Gapvd1, Gar1, Garin1a, Garin5a, Garnl3, Garre1, Gart, Gas1, Gas2, Gas2l3,
Gata4, Gatad1, Gatad2a, Gatad2b, Gatb, Gatd1, Gatd3a, Gbp4, Gbx2, Gcat, Gcc1, Gcc2, Gcfc2, Gch1, Gclm, Gcn1, Gcnt1, Gcnt2, Gcsh, Gde1, Gdf1, Gdi1, Gdi2, Gdpd4, Gdpgp1,
Gemin2, Gemin4, Gemin5, Gemin7, Gemin8, Gen1, Get1, Get4, Gfer, Gfm1, Gfm2, Gfpt2, Gfra4, Gfus, Gga3, Ggact, Ggcx, Ggh, Ggn, Ggnbp1, Ggnbp2, Ggt1, Ghdc, Ghr, Gid4,
Gid8, Gimap9, Gin1, Ginm1, Gins1, Gins2, Gins3, Gins4, Gja4, Gjb3, Gjc1, Gk5, Gkap1, Glb1, Glce, Gldc, Glg1, Gli2, Glipr2, Glis2, Glmn, Glmp, Glod4, Glra2, Glrx2,
Glrx5, Glt8d1, Glt8d2, Gltp, Glud1, Gm10190, Gm10549, Gm10644, Gm10699, Gm10715, Gm10717, Gm10719, Gm10720, Gm10722, Gm10778, Gm10840, Gm10941, Gm11042, Gm11168, Gm11175, Gm11627, Gm11733, Gm14393, Gm14401, Gm14443,
Gm17349, Gm20390, Gm20422, Gm20458, Gm20503, Gm20521, Gm20532, Gm20547, Gm20604, Gm20715, Gm21411, Gm21738, Gm21974, Gm21981, Gm21985, Gm26920, Gm26938, Gm27021, Gm27029, Gm28036, Gm28042, Gm28043, Gm28047, Gm28557, Gm28778,
Gm29394, Gm29427, Gm2a, Gm3248, Gm42878, Gm43720, Gm49342, Gm527, Gm5444, Gm5447, Gm5617, Gm6658, Gm6871, Gm7008, Gm9776, Gm9922, Gm9925, Gm9936, Gm9978, Gmeb2, Gmfb, Gmfg, Gmppa, Gmpr2, Gmps,
Gna11, Gnai2, Gnai3, Gnal, Gnao1, Gnb1, Gnb1l, Gnb4, Gne, Gng3, Gng5, Gng7, Gngt2, Gnl3, Gnl3l, Gnpat, Gnpda1, Gnpda2, Gnptab, Gns, Golga1, Golga3, Golga4, Golga5, Golga7,
Golm2, Gopc, Gorasp1, Gorasp2, Gosr1, Gosr2, Got1, Got2, Gpaa1, Gpalpp1, Gpam, Gpank1, Gpat2, Gpat3, Gpat4, Gpatch8, Gpc2, Gpc4, Gpcpd1, Gpd1l, Gpha2, Gphn, Gpi1, Gpld1, Gpn2,
Gpr108, Gpr137c, Gpr155, Gpr157, Gpr158, Gpr162, Gpr180, Gpr19, Gpr20, Gprin1, Gps2, Gpsm1, Gpx1, Gpx2, Gpx8, Gramd2b, Grb14, Grb2, Grcc10, Greb1l, Grep1, Grhl3, Grik4, Grk2, Grk4,
Grm2, Grm8, Grn, Grpel1, Grpel2, Grtp1, Gsc, Gse1, Gsk3a, Gsk3b, Gskip, Gsn, Gspt1, Gss, Gsta4, Gstcd, Gstm1, Gstm4, Gstm7, Gstp3, Gstt1, Gstt2, Gstz1, Gsx1, Gtf2a1,
Gtf2a2, Gtf2b, Gtf2e1, Gtf2e2, Gtf2f1, Gtf2f2, Gtf2h1, Gtf2h2, Gtf2h3, Gtf2h4, Gtf2h5, Gtf2i, Gtf3c3, Gtf3c5, Gtf3c6, Gtpbp2, Gtpbp3, Gtpbp4, Gtpbp6, Gtse1, Gucd1, Gucy1a2, Guf1, Guk1, Gypa,
Gys1, Gzf1, Gzmm, H13, H1f1, H1f10, H1f3, H1f4, H1f5, H2-T24, H2ac11, H2ac12, H2ac13, H2ac15, H2ac18, H2ac20, H2ac22, H2ac23, H2ac25, H2ac4, H2ac6, H2ac7, H2ac8, H2aj, H2ax,
H2az1, H2bc12, H2bc14, H2bc18, H2bc21, H2bc27, H2bc3, H2bc4, H2bc7, H2bc9, H3-3a, H3c1, H3c2, H4c1, H60b, Habp4, Hacd2, Hace1, Hadh, Hagh, Hap1, Hapln4, Hars1, Hars2, Haspin,
Haus1, Haus2, Haus3, Haus4, Haus6, Haus8, Hax1, Hbegf, Hbp1, Hbs1l, Hcfc1r1, Hcfc2, Hck, Hcn1, Hcrtr1, Hdac1, Hdac10, Hdac5, Hddc2, Hddc3, Hdgf, Hdgfl2, Hdhd2, Hdhd3, Hdlbp,
Heatr1, Heatr3, Heatr5b, Heatr6, Hebp1, Hectd1, Hectd3, Hectd4, Hecw2, Helb, Hells, Helq, Helz2, Hemk1, Hepacam2, Herc3, Herc4, Herpud2, Hes1, Hes6, Hexa, Hexb, Hexd, Hexim1, Hexim2,
Hey2, Heyl, Hgs, Hgsnat, Hhex, Hibadh, Hibch, Hic1, Hic2, Hid1, Hif1an, Higd2a, Hikeshi, Hilpda, Hint1, Hint2, Hint3, Hipk1, Hipk2, Hipk4, Hira, Hirip3, Hist1h2ap, Hivep2, Hjurp,
Hk2, Hlcs, Hlf, Hmbox1, Hmbs, Hmces, Hmg20a, Hmga1, Hmgb1, Hmgb2, Hmgcl, Hmgcs1, Hmgn1, Hmgxb4, Hmox1, Hmx3, Hnf1b, Hnrnpa1, Hnrnpa3, Hnrnpab, Hnrnpd, Hnrnpdl, Hnrnpf, Hnrnph1, Hnrnph3,
Hnrnpk, Hnrnpm, Hnrnpu, Hoga1, Homer1, Homer2, Homer3, Homez, Hook1, Hook2, Hook3, Hormad1, Hormad2, Hoxa1, Hoxc13, Hoxc5, Hoxd1, Hp1bp3, Hpca, Hpf1, Hps3, Hps5, Hpse, Hrob, Hs1bp3,
Hs2st1, Hs3st3b1, Hs3st6, Hs6st1, Hsd17b11, Hsd17b14, Hsd3b7, Hsdl2, Hsf1, Hsf2, Hsf2bp, Hsh2d, Hsp90aa1, Hsp90ab1, Hsp90b1, Hspa13, Hspa14, Hspa1b, Hspa4, Hspa5, Hspa8, Hspa9, Hspb1, Hspb6, Hspb8,
Hspb9, Hspd1, Hspe1, Hspg2, Hsph1, Htatip2, Htr5a, Htr6, Htra1, Htra2, Hus1, Hvcn1, Hyal3, Hycc2, Hykk, Hyou1, Iah1, Iapp, Iars1, Iba57, Icam1, Icam5, Ice1, Id2, Id3,
Idh1, Idh3a, Idi1, Ido1, Ido2, Ier2, Ier3, Ier3ip1, Iffo2, Ifi30, Ifitm1, Ifitm7, Ifnar1, Ifnar2, Ifngr1, Ifrd1, Ifrd2, Ift122, Ift140, Ift20, Ift22, Ift38, Ift46, Ift52, Ift54,
Ift56, Ift57, Ift74, Ift81, Ift88, Igdcc3, Igf1r, Igf2bp1, Igf2bp2, Igf2r, Igfbp2, Ighmbp2, Igsf11, Igsf9, Ik, Ikbip, Ikbkb, Ikbkg, Ikzf2, Ikzf5, Il17ra, Il22ra1, Il23a, Il33, Il3ra,
Il4i1, Il6ra, Ildr2, Ilf2, Ilf3, Ilk, Ilrun, Immp2l, Immt, Impa1, Impa2, Impdh1, Impdh2, Inafm2, Inca1, Inf2, Ing2, Ing3, Ing4, Inhca, Ino80, Ino80b, Ino80e, Inpp4a, Inpp5b,
Inpp5d, Inpp5e, Inpp5f, Inpp5k, Insl6, Insr, Insyn2a, Ints1, Ints10, Ints11, Ints12, Ints2, Ints4, Ints5, Ints6, Ints9, Invs, Ip6k1, Ip6k2, Ipo7, Ipo8, Ipo9, Ipp, Ippk, Iqcc,
Iqcg, Iqch, Iqck, Iqgap3, Iqsec1, Irak1, Irak1bp1, Irak2, Ireb2, Irf1, Irf2bp1, Irf2bp2, Irf2bpl, Irf6, Irf8, Irf9, Irgm1, Irx2, Isca1, Isca2, Iscu, Isg20l2, Isl1, Ism2, Ist1,
Isy1, Isyna1, Itfg1, Itga2b, Itga3, Itga5, Itga6, Itga9, Itgav, Itgb1, Itgb1bp1, Itgb3bp, Itgb4, Itgbl1, Itm2c, Itpa, Itpk1, Itpka, Itpkc, Itpr3, Itprip, Itpripl1, Itpripl2, Itsn1, Ivd,
Ivns1abp, Izumo2, Izumo4, Jade1, Jade2, Jade3, Jag2, Jagn1, Jak2, Jak3, Jakmip1, Jarid2, Jmjd1c, Jmjd4, Jmjd6, Jmjd7, Josd2, Jpt1, Jpt2, Jtb, Junb, Jup, Kank4, Kansl1, Kansl1l,
Kansl3, Kat6a, Kat6b, Kat7, Kat8, Katnal2, Katnb1, Katnbl1, Katnip, Kbtbd2, Kbtbd3, Kbtbd4, Kbtbd6, Kbtbd7, Kcnab2, Kcnc1, Kcnc4, Kcng1, Kcnh1, Kcnh2, Kcnh6, Kcnip2, Kcnj16, Kcnj4, Kcnj6,
Kcnk12, Kcnk3, Kcnk5, Kcnn2, Kcns1, Kcnt2, Kctd10, Kctd12, Kctd15, Kctd17, Kctd18, Kctd19, Kctd3, Kctd4, Kctd5, Kctd7, Kctd9, Kdelr1, Kdelr2, Kdf1, Kdg4, Kdm1a, Kdm2b, Kdm3a, Kdm3b,
Kdm4c, Kdm4d, Kdm5a, Kdm5b, Kdm7a, Kdm8, Kdsr, Khdc4, Khdrbs1, Khdrbs3, Khk, Kiaa0100, Kiaa0895, Kiaa1522, Kidins220, Kif11, Kif13b, Kif14, Kif15, Kif16b, Kif17, Kif18a, Kif18b, Kif1c, Kif20a,
Kif20b, Kif21b, Kif22, Kif23, Kif24, Kif26a, Kif2a, Kif2c, Kif3a, Kif5c, Kif7, Kif9, Kifap3, Kifc1, Kifc2, Kifc5b, Kin, Kirrel1, Kit, Kiz, Klc1, Klc2, Klc3, Klf10, Klf11,
Klf13, Klf16, Klf2, Klf3, Klf5, Klf7, Klf8, Klf9, Klhdc2, Klhdc4, Klhdc8b, Klhdc9, Klhl11, Klhl12, Klhl18, Klhl2, Klhl20, Klhl21, Klhl22, Klhl24, Klhl25, Klhl26, Klhl28, Klhl34, Klhl36,
Klhl5, Klhl7, Klhl9, Klk1, Kmt2a, Kmt2b, Kmt2e, Kmt5a, Kmt5b, Kmt5c, Knl1, Knop1, Knstrn, Kpna1, Kpna4, Kpna6, Kptn, Kras, Krcc1, Kri1, Krr1, Krt222, Krt86, Krtap5-21, Krtcap2,
Ksr2, Kxd1, Kyat1, L1td1, L2hgdh, L3mbtl2, Lactb, Lactb2, Lag3, Lama1, Lama5, Lamb1, Lamb2, Lamc2, Lamp1, Lamp2, Lamtor1, Lamtor2, Lap3, Laptm4a, Laptm4b, Large2, Larp1b, Larp7, Lars2,
Las1l, Lasp1, Lat, Lats1, Lats2, Layn, Lbhd1, Lbx1, Lck, Lcmt2, Lcor, Lcorl, Lctl, Ldb1, Ldha, Ldhb, Ldlr, Ldlrad3, Lef1, Lefty1, Lefty2, Lemd1, Lemd2, Leng8, Leo1,
Lepr, Leprot, Letm1, Letmd1, Lgals3, Lgals8, Lgi4, Lgr4, Lgr6, Lhfpl2, Lhfpl5, Lhfpl7, Lhpp, Lhx2, Lhx3, Lhx9, Lias, Lifr, Lig3, Lig4, Limch1, Limd2, Limk1, Limk2, Lims1,
Lin28a, Lin52, Lin54, Lin7b, Lin7c, Lin9, Lingo3, Lins1, Liph, Lipt1, Llgl1, Llgl2, Llph, Lman1, Lman2, Lmbr1, Lmbr1l, Lmbrd1, Lmbrd2, Lmf1, Lmf2, Lmln, Lmna, Lmnb1, Lmo7,
Lnpep, Lnx2, Loxl3, Lpar1, Lpar3, Lpcat3, Lpin2, Lpin3, Lratd2, Lrba, Lrch4, Lrfn2, Lrfn4, Lrguk, Lrig1, Lrig2, Lrp1, Lrp10, Lrp12, Lrp2, Lrp6, Lrp8, Lrpap1, Lrrc14, Lrrc2,
Lrrc20, Lrrc24, Lrrc27, Lrrc3, Lrrc31, Lrrc34, Lrrc36, Lrrc46, Lrrc49, Lrrc57, Lrrc58, Lrrc59, Lrrc61, Lrrc7, Lrrc75a, Lrrc8a, Lrrc8d, Lrrc9, Lrrfip1, Lrriq3, Lrriq4, Lrrk2, Lrrn4, Lrrtm3, Lrsam1,
Lsm1, Lsm10, Lsm12, Lsm14a, Lsm14b, Lsm3, Lsm4, Lsm5, Lsm6, Lsm7, Lsm8, Lsr, Lss, Lta4h, Ltbp1, Ltn1, LTO1, Luc7l2, Luc7l3, Lurap1, Luzp1, Lxn, Ly6e, Ly6g6e, Ly6k,
Lynx1, Lypla2, Lyplal1, Lyrm1, Lyrm2, Lyrm7, Lyset, Lysmd3, Lzic, Lztfl1, Lzts1, M6pr, Maco1, Macrod2, Macroh2a1, Mad1l1, Mad2l1, Mad2l1bp, Mad2l2, Madd, Maf1, Mafa, Mafb, Mafg, Mageb16,
Maged2, Mageh1, Magi3, Magoh, Mak, Malsu1, Maml3, Mamstr, Man1a2, Man1b1, Man2b2, Man2c1, Manba, Manbal, Manf, Map10, Map1b, Map1lc3a, Map1lc3b, Map2, Map2k4, Map3k1, Map3k11, Map3k12, Map3k2,
Map3k4, Map3k6, Map4, Map4k1, Map4k4, Map4k5, Map7, Mapda, Mapk1, Mapk11, Mapk12, Mapk13, Mapk14, Mapk1ip1, Mapk1ip1l, Mapk3, Mapk6, Mapk7, Mapk8, Mapk8ip1, Mapk8ip2, Mapk8ip3, Mapk9, Mapkap1, Mapkapk2,
Mapkapk3, Mapkapk5, Mapkbp1, Mapre2, Mapre3, Mapt, Marchf5, Marchf6, Marchf7, Marchf8, Mark2, Mark4, Mars1, Maskbp3, Mast1, Mast3, Mat2b, Matcap1, Matr3, Mau2, Mavs, Max, Mbd2, Mbd3, Mbd4,
Mbd5, Mbip, Mblac1, Mblac2, Mbnl2, Mboat1, Mboat2, Mboat7, Mbtps1, Mc1r, Mc3r, Mcam, Mcat, Mcc, Mccc1, Mccc2, Mcee, Mcf2l, Mcl1, Mcm10, Mcm2, Mcm3, Mcm3ap, Mcoln1, Mcph1,
Mcrip1, Mcrs1, Mctp2, Mcu, Mcur1, Mdc1, Mdh1b, Mdh2, Mdk, Mdm2, Mdm4, Mdp1, Meak7, Mecr, Med1, Med10, Med12, Med13, Med13l, Med16, Med17, Med18, Med22, Med25, Med27,
Med28, Med4, Med6, Mef2b, Megf11, Megf6, Megf9, Mei4, Meiob, Meioc, Meiosin, Meis2, Memo1, Men1, Mepce, Mertk, Mesd, Met, Metap1, Metap1d, Mettl13, Mettl14, Mettl15, Mettl16, Mettl18,
Mettl2, Mettl21a, Mettl23, Mettl25, Mettl25b, Mettl26, Mettl3, Mettl5, Mettl6, Mettl8, Mettl9, Mex3a, Mex3c, Mfap1a, Mfap1b, Mfap3, Mfap3l, Mfn1, Mfng, Mfsd11, Mfsd12, Mfsd2b, Mfsd6l, Mga, Mgat1,
Mgat5, Mgat5b, Mgme1, Mgrn1, Mia2, Mib1, Mical1, Mical3, Micos10, Micos13, Micu1, Micu2, Mid1ip1, Midn, Mien1, Mier1, Mier2, Mif4gd, Mims1, Mindy1, Mindy2, Mink1, Mios, Mipep, Mipol1,
Mis12, Mis18a, Mis18bp1, Misp3, Mitd1, Mitf, Mix23, Mki67, Mkks, Mknk1, Mknk2, Mkrn2, Mkrn3, Mkx, Mlec, Mlf2, Mlkl, Mllt1, Mllt10, Mllt11, Mllt3, Mllt6, Mlph, Mlst8, Mlxipl,
Mmaa, Mmab, Mmachc, Mme, Mmgt2, Mmp11, Mmp17, Mms19, Mms22l, Mmut, Mnat1, Mnt, Moap1, Mob1a, Mob1b, Mob2, Mob3a, Mob3b, Mob3c, Mob4, Mobp, Mogs, Mon2, Morc1, Morc2b
